# cellss

Organism: Homo sapiens
Source: Harmonizome dataset GeneRIF Biological Term Annotations
Set type: biological term
Association: gene-biological term associations from literature-supported statements describing functions of genes
Measurement: association by literature curation

Genes (14):
MSX2, AGER, FOS, CEBPB, ILK, AURKA, CXCL12, ADORA2A, CYP1B1, PXN, DLL4, NCAM1, IFNG, DKK1
